malate synthase activity
Arabidopsis thaliana, Gene Ontology annotations

Catalysis of the reaction: acetyl-CoA + glyoxylate + H2O = (S)-malate + CoA + H+.

Identifier: GO:0004474
Parent terms: is a acyltransferase activity, acyl groups converted into alkyl on transfer
Aspect: molecular function
Evidence codes: IBA biological aspect of ancestor; IEA electronic annotation; IMP mutant phenotype

Genes annotated directly (1):
- MLS (malate synthase): enables, IMP PMID:15272001; IEA; IBA
